Gene list: Accessory Oral Frenulum
Species: Homo sapiens
Database: Harmonizome dataset DisGeNET Gene-Disease Associations
Description: Extra fold of tissue extending from the alveolar ridge to the inner surface of the upper or lower lip. (Human Phenotype Ontology, HP_0000191)
Link: https://www.disgenet.org/browser/0/1/0/C4021814
Set type: disease
Association: gene-disease associations curated from genetic association studies
Measurement: genetic association by data aggregation from genome-wide association and other genetic association studies

Genes (12):
- KLHL7 (kelch like family member 7)
- OFD1 (OFD1 centriole and centriolar satellite protein)
- DYNC2LI1 (dynein cytoplasmic 2 light intermediate chain 1)
- IFT57 (intraflagellar transport 57)
- ASXL1 (ASXL transcriptional regulator 1)
- DDX59 (DEAD-box helicase 59)
- CPLANE1 (ciliogenesis and planar polarity effector complex subunit 1)
- GLI3 (GLI family zinc finger 3)
- CD96 (CD96 molecule)
- IFT140 (intraflagellar transport 140)
- TCTN3 (tectonic family member 3)
- EFTUD2 (elongation factor Tu GTP binding domain containing 2)
